Organism: Caenorhabditis elegans
Source: Alliance of Genome Resources disease annotations
Evidence codes: IEA electronic annotation

Associated genes (6):
- D1053.2 (Histone-lysine N-methyltransferase, H3 lysine-79 specific): implicated via orthology, IEA based on DOT1L (Hsa)
- dot-1.1 (Histone-lysine N-methyltransferase, H3 lysine-79 specific): implicated via orthology, IEA based on DOT1L (Hsa)
- dot-1.2 (Histone-lysine N-methyltransferase, H3 lysine-79 specific): implicated via orthology, IEA based on DOT1L (Hsa)
- dot-1.3 (Histone-lysine N-methyltransferase, H3 lysine-79 specific): implicated via orthology, IEA based on DOT1L (Hsa)
- dot-1.4 (Histone-lysine N-methyltransferase, H3 lysine-79 specific): implicated via orthology, IEA based on DOT1L (Hsa)
- dot-1.5 (Histone-lysine N-methyltransferase, H3 lysine-79 specific): implicated via orthology, IEA based on DOT1L (Hsa)

Disease: Nil-Deshwar neurodevelopmental syndrome
A syndrome characterized by a range of congenital anomalies and central nervous system dysfunction, including global developmental delay, feeding difficulties, hypotonia, and impaired intellectual development that has material basis in heterozygous mutation in the DOT1L gene on chromosome 19p13.
Identifier: DOID:0070652
Parent terms: is a autosomal dominant disease; is a syndrome; is a Neurodevelopmental Disorders
